Microcephalic osteodysplastic primordial dwarfism with tooth abnormalities
Homo sapiens, Enrichr library Rare Diseases AutoRIF ARCHS4 Predictions

Set type: genes associated with a disease
Resource: https://amp.pharm.mssm.edu/geneshot/

Genes (200):
ACIN1, AHCTF1, ANAPC1, ANLN, ARHGAP11A, ASPM, ATAD2, AURKA, AURKB, BAZ1B, BIRC5, BLTP2, BRCA1, BUB1, BUB1B, CAD, CCNA2, CCNB1, CCNB2, CCNF, CCT5, CDC20, CDC25A, CDC25C, CDCA2,
CDCA5, CDCA8, CDK1, CDK5RAP2, CENPF, CENPI, CEP55, CEP85, CHAF1A, CHD4, CIP2A, CIT, CKAP2, CKAP2L, CKAP5, CNOT1, CSE1L, DDX11, DDX21, DEK, DEPDC1, DEPDC1B, DHX9, DIAPH3, DLGAP5,
E2F1, ECT2, EIF3A, EIF3B, EIF4G1, ESPL1, EXO1, FANCI, FOXM1, G3BP1, GCN1, GTSE1, HASPIN, HCFC1, HDGF, HEATR1, HJURP, HMGB2, HMMR, HNRNPA2B1, HNRNPA3, HNRNPL, HNRNPU, HNRNPUL1, HUWE1,
ICE1, ILF3, INCENP, IPO5, IPO7, IQGAP3, KHSRP, KIF11, KIF14, KIF15, KIF18A, KIF20A, KIF20B, KIF22, KIF23, KIF2C, KIF4A, KIFC1, KNTC1, KPNA2, KPNB1, LARP1, LIG1, LMNB1, LMNB2,
LRPPRC, MAD2L1, MCM2, MCM3, MCM4, MCM7, MDC1, MDN1, MELK, MKI67, MTOR, MYBL2, MYO19, NCAPD2, NCAPD3, NCAPG, NCAPG2, NCAPH, NDC1, NEIL3, NEMP1, NOP14, NSD2, NUF2, NUP153,
NUP188, NUP205, NUP210, NUP98, NUSAP1, PABPC4, PAICS, PBK, PHF19, PLK1, PLK4, POLA1, POLQ, PRC1, PRKDC, PRPF8, PRRC2A, PTBP1, RACGAP1, RAD21, RAD51AP1, RAD54L, RANBP2, RCC1, RCC2,
RFWD3, RIF1, RRM1, RRM2, RUMY1, RUMY2, RUMY3, RUMY4, SACK1D, SERBP1, SF3B3, SFPQ, SHCBP1, SKA3, SMC1A, SMC2, SMC4, SNRNP200, SPAG5, SPDL1, SRPK1, SSRP1, STIL, SYNCRIP, TACC3,
TASOR2, TCF19, TFDP1, TICRR, TMPO, TOP2A, TOPBP1, TPR, TPX2, TRIP12, TROAP, TRRAP, TTF2, TTK, UBA2, UBE3C, UBR4, USP24, VCL, WDHD1, XK, XPO1, XPO5, XPOT, ZNF367
